Organism: Rattus norvegicus
Source: miEAA, GO Annotations indirect mature

microRNAs (1):
rno-miR-17-5p

microRNA set: Golgi cis cisterna (GO:0000137)
